Organism: Homo sapiens
Source: GenCC gene-disease validity submissions

Genes (1):
- TRPV4 (transient receptor potential cation channel subfamily V member 4): strong (autosomal dominant, Genomics England PanelApp); strong (autosomal dominant, Labcorp Genetics (formerly Invitae)) PMID:1842522 PMID:18587396; supportive (autosomal dominant, Orphanet) PMID:18587396 PMID:24830047

Disease: autosomal dominant brachyolmia
Identifier: MONDO:0007232
